epithelial cell morphogenesis (GO:0003382)
Drosophila melanogaster, FlyEnrichr library GO Biological Process GeneRIF

Set type: genes linked to the term through PubMed papers that mention both

Genes (11):
- wg (wingless)
- aPKC (atypical protein kinase C)
- Lk (Leucokinin)
- Rap1 (Rap1 GTPase)
- numb (numb)
- Piezo (piezo)
- Atf3 (Activating transcription factor 3)
- pon (partner of numb)
- shg (shotgun)
- fra (frazzled)
- cno (canoe)
